GO term: RNA-3'-phosphate cyclase activity
Species: Xenopus tropicalis
Database: Gene Ontology annotations
Description: Catalysis of the reaction: ATP + RNA 3'-terminal-phosphate = AMP + diphosphate + RNA terminal-2',3'-cyclic-phosphate.
Identifier: GO:0003963
Parent terms: is a cyclase activity; is a ligase activity, forming phosphoric ester bonds; is a catalytic activity, acting on RNA
Aspect: molecular function
Evidence codes: IBA biological aspect of ancestor; IEA electronic annotation

Genes annotated directly (1):
- rtca (RNA 3'-terminal phosphate cyclase): enables, IEA; IBA
